Organism: Homo sapiens
Source: ChEA3 tissue library, brain
Content: genes co-expressed with the factor in samples of this tissue

Co-expressed genes (300):
BTBD10, OPRPN, SCGB2A2, RP11-1012A1.4, TULP3, NUTM2HP, KRT2, FAM171B, EIF4E, ARL6IP5, PPP6R3, DCAF13, ANKRD36BP2, SUB1, ZNF483, PPP1R9A, HTN3, ANKRD28, CACNB2, PTPN4, SEPTIN7, PPP1CB, KCNE4, VCPIP1, HTN1,
CYSLTR1, VPS13C, TMEM212, TAOK1, ASTN2, CHD9, FTO, KPNA5, CEP350, SMG1P1, ABCC9, WDPCP, ARHGAP5, LDHAL6CP, ASH1L, SESN3, SNX13, PEX13, TIGD1, FNIP1, TMEM182, ZNF493, FAT3, CFAP69, ATP10B,
ATM, SFT2D2, TMEM41B, TPH2, PIK3C3, CNTNAP3B, ARAP2, BNIP3L, RPAP2, DST, ASB3, TPTE2P2, RAP1GDS1, TLK1, KLHL24, FRYL, PPP1R12A, AC017035.2, MAP2, ARMCX5, BIRC6, RB1CC1, ZBTB44, KCNV1, SULT1B1,
MORC4, RFTN2, HAT1, DZIP3, AKR1B15, IGDCC4, CSNK1A1, ZNF638, CTD-2179L22.1, TMEM45A, DCUN1D4, DDX6, MIPOL1, DYNC2H1, SFR1, UBR3, PIKFYVE, RO60, DENND4C, DNAH7, PARP15, FUT9, RP11-153M7.3, UGGT2, ADGRB3,
C6orf62, ALDH6A1, BLTP3B, CAPS2, VPS13B, DGKH, ACSM2B, BCL2L13, AL023806.1, FRK, MMS22L, CFAP54, MIER1, BLOC1S6, GADL1, ZGRF1, ARHGAP15, TNRC6B, ANKRD10, FAM241A, BAG4, SHPRH, SNTG1, NOS1, PCDH9,
HBP1, PJA2, TBC1D8B, RNF180, NEDD4, ZNF451, VPS13A, FER, CCDC88A, SCN1A, RP11-456N14.6, TRPM7, NDUFS1, THUMPD1, SAR1B, KANSL1L, TMEM33, MCTP1, CDKL5, CAPZA2, RDH16, RABGAP1L, PUS7L, ATP13A4, NEK1,
NRSN1, INTU, ALG10B, BAZ2B, ORC4, GPBP1, FBXL20, RGPD6, EML2, DGKB, APC, RPS3AP33, ARID2, RIF1, MBTD1, DMD, MRPL50, SBNO1, DNAH6, LRP1B, MCTP2, PEG3, ZDHHC17, CENPC, PCMTD1,
SOX6, SACS, DCUN1D1, ZSCAN30, MACF1, MPDZ, ZNF708, RBPJ, ATF2, MRPL42, PTBP2, TULP4, RP11-749H20.3, ABHD13, BTBD8, SLC39A10, HECTD1, IL1RAPL1, XAF1, LCLAT1, ZMYM2, REXO1L1P, SLC16A7, SLC8A1, DMXL2,
TXLNGY, PCM1, TMEM209, ZNF292, ZNF518B, ZYG11B, ZC3H11D, IBTK, USP34, DLG1, MED12L, TECRL, BLTP1, ZBTB20, CCDC125, DNAJB14, REV3L, PHIP, BMS1P1, WDR17, NXNL2, GRIA2, TASOR, ANK2, JMJD1C,
CPLANE1, ANKRD36, N4BP2L2, SOD2, LRRC7, TEX35, ZEB2, AKT3, RP11-572P18.1, MPHOSPH9, HNMT, SLC1A2, SDCBP, ZNF106, GABRA4, PPIP5K2, TENT2, DCHS2, GPD2, OGT, CCDC148, RP11-526A4.1, ABCD2, EFCAB6, SOS2,
ADAM3B, TFPI, ZNF736, ABCA6, LINC02898, DENND4A, GPR22, UBR2, ATP9B, PDS5B, HACE1, PIK3C2A, ERBIN, SHISA9, KLHL28, ACBD7, APOL4, TRAPPC3L, DBT, AC008072.1, HIBCH, ZNF727, ADGRD2, RP11-492D6.3, ANKRD36C,
KYNU, RP11-445J14.1, AP002962.1, PREX2, STRN3, RIMBP3, SMG1P3, DDX3Y, PIAS1, NF1, MYO9A, CYP4V2, CHM, ZNF644, UBE2W, SNRPGP10, SPATA6L, RALGAPA1, DMTF1, ATRX, SRGAP2C, MTPAP, SSBP2, SLC25A16, EXOC6B

Transcription factor: ZNF680 (zinc finger protein 680)
